Organism: Homo sapiens
Source: miEAA, miRBase Seed family mature

microRNAs (1):
- hsa-miR-3065-3p

microRNA set: CAGCACC
